Organism: Homo sapiens
Source: DisGeNET, all sources
Class: Finding

Score 0.1 to 0.3 (6):
NDP, SPECC1L, TBC1D24, WDR35, B3GLCT, FREM1

Disease: Short frenulum of tongue
UMLS: C0426501
